Organism: Caenorhabditis elegans
Source: WormBase anatomy annotations

Genes expressed here: WBPaper00032329 (11):
mir-83, mir-246, let-7, mir-786, mir-259, mir-84, mir-53, lin-4, mir-240, mir-71, mir-243

Structure: anterior spermathecal-uterine valve cell
Valve made of a single syncytium cell of four nuclei, connecting spermatheca and uterine of anterior arm of hermaphrodite gonad.
Identifier: WBbt:0006866
Parent terms: is a spermathecal-uterine valve cell; part of anterior spermathecal-uterine junction
